# type 1 orexin receptor binding

Organism: Homo sapiens
Source: Gene Ontology annotations
Aspect: molecular function
Evidence codes: IBA biological aspect of ancestor; IEA electronic annotation

Binding to a type 1 orexin receptor.

Genes annotated directly (1):
- HCRT (hypocretin neuropeptide precursor): enables, IBA; IEA

Identifier: GO:0031771
Synonyms: OX1 orexin receptor binding; type 1 hypocretin receptor binding
Parent terms: is a orexin receptor binding
